GO term: DNA alkylation repair
Species: Canis lupus familiaris
Database: Gene Ontology annotations
Description: The repair of alkylation damage in DNA, e.g. the removal of a non-physiological alkyl group from a nucleobase. This is usually mediated by DNA alkyltransferases.
Identifier: GO:0006307
Parent terms: is a DNA repair
Aspect: biological process
Evidence codes: IBA biological aspect of ancestor; IEA electronic annotation

Genes annotated directly (5):
- ALKBH2 (alkB homolog 2, alpha-ketoglutarate dependent dioxygenase): involved in, IBA; IEA
- FTO (FTO alpha-ketoglutarate dependent dioxygenase): involved in, IEA; IBA
- OTUD4 (OTU deubiquitinase 4): involved in, IEA
- ASCC3 (activating signal cointegrator 1 complex subunit 3): involved in, IEA
- ALKBH3 (alkB homolog 3, alpha-ketoglutarate dependent dioxygenase): involved in, IEA
